PMC4122406-pone.0104158.s010.pdf-87-ZNF286 ZNF286A
Homo sapiens, Enrichr library Rummagene transcription factors

Study: PMC4122406
Set type: gene sets mined from supplementary tables of open-access papers
Resource: https://rummagene.com/

Genes (23):
TSHZ3, ZFP82, ZNF121, ZNF287, ZNF296, ZNF354A, ZNF354C, ZNF365, ZNF423, ZNF445, ZNF454, ZNF48, ZNF496, ZNF536, ZNF541, ZNF574, ZNF597, ZNF606, ZNF667, ZNF670, ZNF683, ZNF7, ZSCAN18
